Disease: depressive disorder
Species: Homo sapiens
Database: Rat Genome Database disease ontology annotations
Description: A mood disorder characterized by persistent sadness, emptiness, or irritability and decreased ability to function.
Identifier: DOID:1596
Synonyms: depression; depressive disorders; depressive neuroses; depressive neurosis; depressive syndrome; depressivity
Parent terms: is a mood disorder
Child terms with annotated genes: major depressive disorder (75); Vascular Depression (1)
Evidence codes: EXP inferred from experiment; IAGP association of genotype and phenotype; IDA direct assay; IEA electronic annotation; IEP expression pattern; IMP mutant phenotype; ISO sequence orthology; ISS sequence or structural similarity

Genes annotated directly (373):
- LTBP2: IAGP from ClinVar PMID:28492532
- LZTS1: IAGP from ClinVar PMID:28492532
- CHRNB4: ISO PMID:28420875
- ANKRD26: IAGP from ClinVar PMID:28492532
- CAV1: IAGP from ClinVar PMID:25741868
- ALB (albumin): EXP from CTD PMID:9029664
- DNAJB6: IAGP from ClinVar PMID:25741868
- ABAT: ISO PMID:21914462
- MAX: IAGP from ClinVar PMID:25741868
- STAT3 (signal transducer and activator of transcription 3): ISO PMID:31396300
- GRIA1 (glutamate ionotropic receptor AMPA type subunit 1): treatment, ISO PMID:32048672
- KCNQ3: IAGP from ClinVar PMID:28492532
- FAT1: IAGP from ClinVar PMID:28492532
- MOGS: IAGP from ClinVar PMID:25741868
- NLRP12: IAGP from ClinVar PMID:28492532
- ADAMTS2: IAGP from ClinVar PMID:28492532
- CREB1: ISO PMID:26762379 | treatment, ISO PMID:31257291
- CLCN1: IAGP from ClinVar PMID:10737121; IAGP from ClinVar PMID:26467025
- SOD1: EXP from CTD PMID:19605942
- IFT74: IAGP from ClinVar PMID:25741868
- MSH6 (mutS homolog 6): IAGP from ClinVar PMID:17531815; IAGP from ClinVar PMID:23621914; IAGP from ClinVar PMID:25741868
- SETD5: IAGP from ClinVar PMID:25741868
- GNB1: EXP from CTD PMID:22113448
- FBN1: IAGP from ClinVar PMID:24033266; IAGP from ClinVar PMID:25741868
- KCNH2: IAGP from ClinVar PMID:10973849
- NTS: IAGP PMID:35642741
- TGFBR2: IAGP from ClinVar PMID:21270064; IAGP from ClinVar PMID:25741868
- PREP: ISO PMID:17415460
- SLC39A13: IAGP from ClinVar PMID:28492532
- GSK3A: EXP from CTD PMID:20357757
- OGDHL: IAGP from ClinVar PMID:28017472
- OPRM1: IAGP PMID:21143246
- PNPT1: IAGP from ClinVar PMID:24088041
- ATRX: IAGP from ClinVar PMID:25741868
- PDGFB: IAGP from ClinVar PMID:25741868
- MFN1: IAGP from ClinVar | treatment, ISO PMID:22244747
- MT-CO2: ISO PMID:31396300
- ADORA2A: EXP from CTD PMID:26860412
- ALPL: IAGP from ClinVar PMID:10679946
- RNF103: ISO PMID:11071867
- MRTFA: IAGP from ClinVar PMID:28492532
- CACNA1G: IAGP from ClinVar PMID:25741868
- NARS2: IAGP from ClinVar PMID:28492532
- IL6R: ISO PMID:23589140
- SELP: EXP from CTD PMID:25451969
- IFNA2: EXP from CTD PMID:12297606
- NPY1R: EXP from CTD PMID:9729278 | treatment, ISO PMID:19623606; ISO PMID:21803058
- PAWR (pro-apoptotic WT1 regulator): ISO PMID:21596067
- MYH7: IAGP from ClinVar PMID:12820698
- GUCY2D: IAGP from ClinVar PMID:10951519
- UNG: IAGP from ClinVar PMID:17029639
- SCN5A: IAGP from ClinVar PMID:24631775
- PRL: ameliorates, IEP PMID:3757769
- CUBN: IAGP from ClinVar PMID:25741868
- SERPINA1: IAGP from ClinVar PMID:10194472
- PRPH2: IAGP from ClinVar PMID:11139241
- ANK2: IAGP from ClinVar; IAGP from ClinVar PMID:23861362
- MITF: IAGP from ClinVar PMID:25741868
- TG: EXP from CTD PMID:30373627
- MIF: EXP from CTD PMID:20177408
- KMO: ISO PMID:29217494
- PDE4D: ISO PMID:22487514
- TPH2: EXP from CTD PMID:17950541; ISO PMID:29625215 | treatment, ISO PMID:23639882; ISO PMID:36842645; ISO PMID:37716030
- RELN (reelin): EXP from CTD PMID:14708030; IAGP from ClinVar PMID:25741868
- ANKZF1: IAGP from ClinVar PMID:28492532
- DEF6: IAGP from ClinVar PMID:28492532
- CAT: IEP PMID:31396300
- TGFBR1: IAGP from ClinVar PMID:25741868
- NPY: EXP from CTD PMID:17572454; IAGP PMID:14757324; ISO PMID:22406386 | treatment, ISO PMID:19623606
- FGF2 (fibroblast growth factor 2): EXP from CTD PMID:16861106
- PC: IAGP from ClinVar PMID:28492532
- CYP2C18: ISO PMID:20595028
- MT-TE: IAGP from ClinVar PMID:28027978
- MYO1E: IAGP from ClinVar PMID:28492532
- MED12: IAGP from ClinVar PMID:25741868; IAGP from ClinVar PMID:28492532
- COL12A1: IAGP from ClinVar PMID:25741868; IAGP from ClinVar PMID:28492532
- CYP2D7: ISO PMID:20595028
- CHEK2: IAGP from ClinVar PMID:10617473
- NTHL1: IAGP from ClinVar PMID:25741868
- RYR1: IAGP from ClinVar PMID:25741868
- NGFR: IAGP PMID:15274039
- SNAP25: EXP from CTD PMID:14708030
- GABRB1: IAGP PMID:21143246
- KCNK2: EXP from CTD PMID:21871532 | susceptibility, ISO PMID:16906152
- DISC1 (DISC1 scaffold protein): EXP from CTD PMID:29643356
- SPOP (speckle type BTB/POZ protein): IAGP from ClinVar PMID:25741868
- ATP5PD: treatment, ISO PMID:25641667
- MLH1: IAGP from ClinVar PMID:25741868
- FGFR1: EXP from CTD PMID:16861106
- MSH2: IAGP from ClinVar PMID:25741868
- NDUFB7: susceptibility, ISO PMID:22311638
- CHRM2 (cholinergic receptor muscarinic 2): ISO PMID:20830301
- ELN: IAGP from ClinVar PMID:10942104
- CRHR2: ISO PMID:20860876
- INS-IGF2: ISO from CTD PMID:34352274
- AGRN: IAGP from ClinVar PMID:25741868
- RPGRIP1L: IAGP from ClinVar PMID:28492532
- AVPR1B: treatment, ISO PMID:24654684; ISO PMID:26700241
- EFEMP1: IAGP from ClinVar PMID:25741868
- STK11: IAGP from ClinVar PMID:24033266
- ATL1: IAGP from ClinVar PMID:21336785
- ALDH18A1: IAGP from ClinVar PMID:28492532
- NEFH (neurofilament heavy chain): IAGP from ClinVar PMID:17576681
- ACP5: IAGP from ClinVar PMID:28492532
- VRK1: IAGP from ClinVar PMID:18414213; IAGP from ClinVar PMID:19646678
- GPR143: IAGP from ClinVar PMID:16704458
- STK33: IAGP PMID:35642741
- PRNP: IAGP from ClinVar PMID:25741868
- TCAP: IAGP from ClinVar PMID:16911908; IAGP from ClinVar PMID:23861362
- SEPTIN9: IAGP from ClinVar PMID:16186812
- NLRP3: IAGP from ClinVar PMID:11687797
- SPG7: IAGP from ClinVar PMID:21623769
- PYCR1: IAGP from ClinVar PMID:25741868
- SYNE2: IAGP from ClinVar PMID:28492532
- KCNA1: IAGP from ClinVar PMID:28492532
- GAA (alpha glucosidase): IAGP from ClinVar PMID:18414213; IAGP from ClinVar PMID:22081099
- HTR7: EXP from CTD PMID:21859099; ISO PMID:16828124
- MIR382: treatment, ISO PMID:32982244
- MPZ: IAGP from ClinVar PMID:12805115
- L1CAM: ISO PMID:20018220
- STAT1: IAGP from ClinVar PMID:28492532
- NOS1 (nitric oxide synthase 1): EXP from CTD PMID:17854383 | treatment, ISO PMID:20571741
- NR3C1: EXP from CTD PMID:14708030; ISO PMID:21837980; ISO PMID:31329100 | treatment, ISO PMID:27221032; ISO PMID:32982244
- MSH3: IAGP from ClinVar PMID:25741868
- COL1A1: IAGP from ClinVar PMID:11113887; IAGP from ClinVar PMID:16786509
- HIVEP2 (HIVEP zinc finger 2): IAGP from ClinVar PMID:12527760
- PIK3CD: IAGP from ClinVar PMID:25741868; IAGP from ClinVar PMID:28492532
- GAMT: IAGP from ClinVar PMID:24415674
- MRPL3: IAGP from ClinVar PMID:28492532
- HTR2A: IEA from GAD PMID:15118671 | treatment, ISO PMID:18239281; ISO PMID:30628811
- DRP2: IAGP from ClinVar PMID:25741868
- NOTCH3: IAGP from ClinVar PMID:11102981; IAGP from ClinVar PMID:15364702; IAGP from ClinVar PMID:24086431; 2 more
- JUN: ISO PMID:10719210
- CNR2 (cannabinoid receptor 2): EXP from CTD PMID:18286196
- TGFB2 (transforming growth factor beta 2): IAGP from ClinVar PMID:22772368
- NEXMIF: IAGP from ClinVar PMID:28492532
- MYH11: IAGP from ClinVar PMID:25741868
- DMD: IAGP from ClinVar PMID:28492532
- SYNJ1: IAGP from ClinVar PMID:28492532
- ABL1 (ABL proto-oncogene 1, non-receptor tyrosine kinase): ISO PMID:31396300
- XYLT2: IAGP from ClinVar PMID:26027496
- FOSB: IEP PMID:27494187
- SLC6A4: EXP from CTD PMID:12898347; IAGP PMID:20981038; IAGP PMID:23571152; 2 more | severity, IAGP PMID:22134442; IAGP PMID:30582858 | susceptibility, IAGP PMID:23096047 | treatment, IAGP PMID:20664233
- CAPN3: IAGP from ClinVar PMID:14981715
- ABCC6 (ATP binding cassette subfamily C member 6): IAGP from ClinVar PMID:10811882; IAGP from ClinVar PMID:11536079
- SLC5A7 (solute carrier family 5 member 7): IMP PMID:28420875
- MAP1LC3A: treatment, ISO PMID:25386878
- VARS2: IAGP from ClinVar PMID:28492532
- ABCA4: IAGP from ClinVar PMID:10413692; IAGP from ClinVar PMID:10958763; IAGP from ClinVar PMID:11017087
- CALHM2 (calcium homeostasis modulator family member 2): ISS from MouseDO
- ACADS: IAGP from ClinVar PMID:25741868
- NEFL: ISO PMID:17683840
- FTL: EXP from CTD PMID:17063146
- GPX3: treatment, ISO PMID:33935736
- CYC1: IAGP from ClinVar PMID:28492532
- COL9A1: IAGP from ClinVar PMID:28492532
- CP: IAGP from ClinVar PMID:16629161
- BICD2 (BICD cargo adaptor 2): IAGP from ClinVar PMID:28492532
- MARS1: IAGP from ClinVar PMID:24103465
- PTGS2: EXP from CTD PMID:19356723
- POMC: EXP from CTD PMID:18201294
- MFAP5: IAGP from ClinVar PMID:28492532
- BCHE: IAGP from ClinVar PMID:10446378
- FASLG: IAGP from ClinVar PMID:28492532
- PNPO: IAGP from ClinVar PMID:17216302
- SNCG: ISO PMID:18800064
- KCTD7 (potassium channel tetramerization domain containing 7): IAGP from ClinVar PMID:28492532
- DRD5: EXP from CTD PMID:14708030
- CHRNB3: IMP PMID:28420875; ISO PMID:28420875
- CRHBP: IAGP PMID:14573312; IAGP PMID:21143246; ISO PMID:19631474
- TREM1: treatment, ISO PMID:32009956
- PHIP: IAGP from ClinVar; IAGP from ClinVar PMID:16199547
- BARD1: IAGP from ClinVar PMID:25741868
- RB1: IAGP from ClinVar PMID:25741868
- B4GALT7: IAGP from ClinVar PMID:28492532
- ZNF469: IAGP from ClinVar; IAGP from ClinVar PMID:28492532
- WRN: IAGP from ClinVar PMID:25741868
- SUCLG2: IAGP from ClinVar PMID:28492532
- UQCRB: ISO PMID:22311638
- IL1B: IEP PMID:31396300; ISO PMID:15000880; ISO PMID:31396300
- IL1RN (interleukin 1 receptor antagonist): IDA PMID:22427156
- BCL2L1 (BCL2 like 1): treatment, ISO PMID:21308783
- SLC6A1: IAGP from ClinVar PMID:28492532
- CCDC78: IAGP from ClinVar PMID:28492532
- OXTR: susceptibility, IAGP PMID:27818356; IAGP PMID:28024273
- FADD: treatment, ISO PMID:30138765
- DRD2: IAGP PMID:9513185; ISO PMID:21596067
- PPP2R5C: IAGP from ClinVar PMID:25741868
- S100A10: EXP from CTD PMID:21682946; ISO PMID:21682946
- SDHD: IAGP from ClinVar PMID:25741868
- CPT2 (carnitine palmitoyltransferase 2): IAGP from ClinVar PMID:10090476
- MYH6: IAGP from ClinVar PMID:28492532
- CSF3: EXP from CTD PMID:9018096
- COL1A2: IAGP from ClinVar PMID:12362985; IAGP from ClinVar PMID:21520333; IAGP from ClinVar PMID:28492532
- MAN1B1: IAGP from ClinVar PMID:24566669
- SCN10A: IAGP from ClinVar PMID:28492532
- DYSF: IAGP from ClinVar PMID:17698709
- MSL3: IAGP from ClinVar PMID:25741868
- CSGALNACT1: IAGP from ClinVar PMID:28492532
- NQO1: treatment, ISO PMID:28763303
- PDGFRA: IAGP from ClinVar PMID:25741868
- GALR1: treatment, ISO PMID:23639882
- COL3A1 (collagen type III alpha 1 chain): IAGP from ClinVar PMID:17576681; IAGP from ClinVar PMID:25741868
- CHRNA3: ISO PMID:28420875
- ALMS1: IAGP from ClinVar PMID:25741868
- MED25 (mediator complex subunit 25): IAGP from ClinVar PMID:25527630
- SCN8A: IAGP from ClinVar PMID:25741868
- ATP2A1: IAGP from ClinVar PMID:28492532
- DNMT3A: IAGP from ClinVar PMID:25741868; IAGP from ClinVar PMID:28492532; ISO PMID:20729844
- APP (amyloid beta precursor protein): IAGP from ClinVar PMID:11528419
- COASY: IAGP from ClinVar PMID:25741868
- ACSL4: EXP from CTD PMID:15108178
- CYP2E1: ISO PMID:20595028
- NTRK2: ISO PMID:20956301; ISO PMID:22097208 | treatment, ISO PMID:31601968; ISO PMID:31660632; ISO PMID:31820774; 4 more
- HTR1A: IAGP PMID:21512427; IEP PMID:10578452
- PACS1: IAGP from ClinVar PMID:28492532
- CEBPA: IAGP from ClinVar PMID:14726504; IAGP from ClinVar PMID:19731081
- SNCA: IEP PMID:19198857; ISO PMID:18800064
- DSP: IAGP from ClinVar PMID:25741868
- BLM: IAGP from ClinVar PMID:25741868
- NOD2: IAGP from ClinVar PMID:11385576
- GALR2: treatment, ISO PMID:23639882
- PRKAR1A: IAGP from ClinVar PMID:25741868
- NCAM1: treatment, ISO PMID:29217494
- TMEM127: IAGP from ClinVar PMID:20154675
- GCK: IAGP from ClinVar PMID:27269892
- TTN: IAGP from ClinVar PMID:25589632
- NF1: IAGP from ClinVar PMID:10678181; IAGP from ClinVar PMID:25741868
- POLG: IAGP from ClinVar PMID:11431686; IAGP from ClinVar PMID:12210792; IAGP from ClinVar PMID:25741868
- STK4: IAGP from ClinVar PMID:22174160
- PITRM1: IAGP from ClinVar PMID:25741868
- NRXN1: IAGP from ClinVar PMID:25741868
- PSMG2: IAGP from ClinVar PMID:28492532
- GATA2: IAGP from ClinVar PMID:21892162; IDA PMID:25340772
- COL5A1: IAGP from ClinVar; IAGP from ClinVar PMID:25741868; IAGP from ClinVar PMID:28492532
- BAX: treatment, ISO PMID:21308783
- FBN2: IAGP from ClinVar PMID:25741868; IAGP from ClinVar PMID:28492532
- DUOX2: IAGP from ClinVar PMID:25741868
- GPX1: IDA PMID:23707456
- NPPC: IAGP PMID:35642741
- SCN4A: IAGP from ClinVar PMID:1310898
- DRD1: ISO PMID:17558292
- SCN9A: IAGP from ClinVar PMID:28492532
- MC4R: IAGP from ClinVar PMID:18559663 | treatment, ISO PMID:18499089
- GABRA1: IAGP from ClinVar PMID:28492532
- BRCA1: IAGP from ClinVar PMID:28492532
- CHAT: ISO PMID:28420875
- CFTR: IAGP from ClinVar PMID:11186891
- ATP7B: IAGP from ClinVar PMID:18373411
- PLEKHG5 (pleckstrin homology and RhoGEF domain containing G5): IAGP from ClinVar PMID:28492532
- GLO1 (glyoxalase I): EXP from CTD PMID:22113448
- NGF: ISO PMID:19129380
- MSTO1: IAGP from ClinVar PMID:25741868
- FTH1: EXP from CTD PMID:17063146
- NOTCH1: IAGP from ClinVar PMID:28492532
- SPINK1: IAGP from ClinVar PMID:10691414
- ESR2: treatment, ISO PMID:24128867
- SCN11A: IAGP from ClinVar PMID:16199547; IAGP from ClinVar PMID:25741868; IAGP from ClinVar PMID:28492532
- SLC6A2: IAGP from ClinVar; ISO PMID:18800064
- TMEM126B (transmembrane protein 126B): IAGP from ClinVar PMID:25741868
- MTHFR: EXP from CTD PMID:17074966
- RAPSN: IAGP from ClinVar PMID:12651869
- CPS1: IAGP from ClinVar PMID:21120950
- AIRE: IAGP from ClinVar PMID:18682433
- P3H1: IAGP from ClinVar PMID:25741868
- GSK3B: EXP from CTD PMID:20357757 | treatment, ISO PMID:19815943
- SPATA7: IAGP from ClinVar PMID:25741868
- ADRA2A: ISO PMID:20047711
- CRAT: IAGP from ClinVar PMID:28492532
- PIK3R2: IAGP from ClinVar PMID:28492532
- GARS1: IAGP from ClinVar PMID:28492532
- PANX1: IAGP PMID:35642741
- NPY2R: treatment, ISO PMID:21803058
- PTCH1: IAGP from ClinVar PMID:25741868
- COL4A1: IAGP from ClinVar PMID:17078022; IAGP from ClinVar PMID:25741868
- CDH23: IAGP from ClinVar PMID:28492532
- HBB: IAGP from ClinVar PMID:11830454
- TRPV4: IAGP from ClinVar PMID:25741868
- RECQL: IAGP from ClinVar PMID:28492532
- NPR2: IAGP from ClinVar PMID:28492532
- S100B: ISO PMID:21843601
- ABCB4: IAGP from ClinVar PMID:17726488
- GABRA5: IAGP PMID:9267853
- EARS2 (glutamyl-tRNA synthetase 2, mitochondrial): IAGP from ClinVar PMID:22492562
- XIRP2: IAGP PMID:35642741
- NOS1AP: treatment, ISO PMID:19587612
- MFN2: IAGP from ClinVar PMID:28492532 | treatment, ISO PMID:22244747
- WWOX: IAGP from ClinVar PMID:28492532
- MGME1: IAGP from ClinVar PMID:25058219
- NFKB1: ISO PMID:31396300
- MT-TV: IAGP from ClinVar PMID:31965079
- HCN4: IAGP from ClinVar PMID:25741868
- TPH1: IAGP PMID:16165107; IAGP PMID:17134762; ISO PMID:24495952
- ARSD: IAGP from ClinVar PMID:25741868
- NDUFAF7: IAGP from ClinVar PMID:25741868
- NADK2: IAGP from ClinVar PMID:28492532
- SAMD9L: IAGP from ClinVar PMID:28492532
- NEB: IAGP from ClinVar PMID:25741868
- TUBB4A: IAGP from ClinVar PMID:25741868
- PRDM16 (PR/SET domain 16): IAGP from ClinVar PMID:24033266; IAGP from ClinVar PMID:25741868
- CYP21A2: IAGP from ClinVar PMID:12213891
- KDM5C: IAGP from ClinVar PMID:19826449; IAGP from ClinVar PMID:25741868
- LRSAM1: IAGP from ClinVar PMID:25741868
- GAL: treatment, ISO PMID:23639882
- CRP: IEP PMID:22972567
- HTR3B: susceptibility, IAGP PMID:16487942
- PAH (phenylalanine hydroxylase): IAGP from ClinVar PMID:11486900
- DSCAML1: IAGP from ClinVar PMID:28492532
- APC: IAGP from ClinVar; IAGP from ClinVar PMID:10713886; IAGP from ClinVar PMID:25741868
- SMAD3: IAGP from ClinVar PMID:25741868
- CRH (corticotropin releasing hormone): EXP from CTD PMID:12438692; ISO PMID:20860876
- PON1: EXP from CTD PMID:19272368
- GINS1: IAGP from ClinVar PMID:28492532
- BRCA2: IAGP from ClinVar PMID:12655567; IAGP from ClinVar PMID:25741868
- FOS: treatment, ISO PMID:34431619
- CDH1: IAGP from ClinVar PMID:20921021
- SYN1: IAGP from ClinVar PMID:25741868
- TH: ISO PMID:24495952
- TSC2: IAGP from ClinVar PMID:25741868
- SLC2A10: IAGP from ClinVar PMID:17935213
- NTRK1: IAGP from ClinVar PMID:25741868; IAGP from ClinVar PMID:28492532
- RHOA: IAGP from ClinVar PMID:25741868
- MPV17: IAGP from ClinVar PMID:23714749
- ERBIN: IAGP from ClinVar PMID:28492532
- DCTN1 (dynactin subunit 1): IAGP from ClinVar PMID:28492532
- IGF1: IEP PMID:26792039
- TWNK: IAGP from ClinVar PMID:11431692
- PNKP: IAGP from ClinVar PMID:17576681
- PPP1R1B: treatment, ISO PMID:27457507
- CACNA1H: IAGP from ClinVar PMID:25741868
- POLE: IAGP from ClinVar PMID:24033266; IAGP from ClinVar PMID:25741868
- MAPK1: IEP PMID:21070506
- MAN2B1: IAGP from ClinVar PMID:28492532
- BRAT1: IAGP from ClinVar PMID:26467025
- ZBTB20: IAGP from ClinVar PMID:25741868
- TERT: IAGP from ClinVar PMID:28492532
- WHRN: IAGP from ClinVar PMID:21569298
- HDAC5: ISO PMID:24495952
- SPG11: IAGP from ClinVar PMID:25741868
- PLA2G2A: IEP PMID:22331023
- GNB3: susceptibility, IAGP PMID:12634518
- MUTYH: IAGP from ClinVar PMID:11818965
- GDNF: IAGP PMID:24022000
- TBK1: IAGP from ClinVar PMID:25700176
- POMT2 (protein O-mannosyltransferase 2): IAGP from ClinVar; IAGP from ClinVar PMID:28492532
- ATM: IAGP from ClinVar PMID:15054841; IAGP from ClinVar PMID:17344846; IAGP from ClinVar PMID:25741868
- MPDZ: IAGP from ClinVar PMID:28492532
- PLCG2: IAGP from ClinVar PMID:25741868
- IL6: EXP from CTD PMID:18458677; IAGP PMID:23571152; IEP PMID:31396300; 3 more | treatment, IAGP PMID:28083615
- PRX: IAGP from ClinVar PMID:28492532
- SLC18A2: ISO PMID:17898223
- BDNF: EXP from CTD PMID:16330021; IEP PMID:20227453; ISO PMID:20920483; 1 more | treatment, ISO PMID:24128869; ISO PMID:31601968; ISO PMID:31660632; 6 more
- HGSNAT: IAGP from ClinVar PMID:25741868
- PDYN: ISO PMID:24816773
- VPS13B: IAGP from ClinVar PMID:28492532
- RYR2 (ryanodine receptor 2): IAGP from ClinVar PMID:23861362
- OPRK1: severity, IAGP PMID:37177778
- BRIP1: IAGP from ClinVar PMID:16280053
- GATA1: IDA PMID:25340772; ISO PMID:22885997
- DNMT1: IAGP from ClinVar PMID:28492532
- BECN1: disease progression, IEP PMID:25386878 | treatment, ISO PMID:25386878
- CYP1A2: ISO PMID:20595028
- CDK5: treatment, ISO PMID:21682945
- CADM1: EXP from CTD PMID:22113448
- DIXDC1: EXP from CTD PMID:27752079
- DBH: ISO PMID:19120095
- SLX4 (SLX4 structure-specific endonuclease subunit): IAGP from ClinVar PMID:21240277
- GHRL: EXP from CTD PMID:19272368
- MME: IAGP from ClinVar PMID:25741868
- ADRA1A: ISO PMID:19540213
- CRHR1: ISO PMID:20860876
- REN: IEP PMID:29960014
- MRPL44: IAGP from ClinVar PMID:28492532

Genes annotated directly: IAGP from ClinVar (32):
UNC13A, LRPPRC, GABRA6, TANC2, HNRNPU, COQ8B, MT-ND1, DDX3X, B4GALNT1, OPHN1, PNPLA3, DDHD1, STAG2, BAZ2B, CSNK2B, WDR81, LTBP4, PRKG1, GALNT2, TRIOBP, ATP13A2, ASH1L, PTEN, SYNE4, TCF4,
MT-CYB, MDN1, SIRT5, SHANK3, CACNA1A, GFAP, KCNQ5

Shown not to apply (2):
- AVPR1B : no association, IAGP PMID:23068076
- CDK5R1 (cyclin dependent kinase 5 regulatory subunit 1): ISO PMID:21682945

Further genes annotated to more specific terms (49):
ADCY3, APOA1, APOA4, ARRB1, ATOSB, CA1, CACNA1C, CALM2, CNTNAP2, CRTC1, CTNND2, CYP2D6, DGKA, DUSP1, EDN1, EIF4B, FKBP5, FOXP2, FREM3, GABRD, GAD1, GAD2, GALR3, HAP1, HSPA1A,
HSPA1L, HTR1B, HTR2C, IFI44L, IFI6, IL10, IL2, IL3, IL5, ISG15, MARCKS, MC1R, MORC1, MPO, NR4A1, NRG1, PSME1, RAPH1, SERPINE1, SOD2, TAC1, TENT5A, TLR7, XDH
